teratocarcinoma cell
Homo sapiens, TISSUES (Jensen lab), knowledge channel; confidence from 1 to 5

A malignant tumor cell of the testis composed of teratoma and embryonal carcinoma.

Identifier: BTO:0000223
Parent terms: is a testicular cancer cell
Aspect: BrendaTissueOBO

Genes annotated directly: confidence 4, UniProtKB-RC (585):
ABCA5, ACOT13, ACSS3, ADAT1, ADNP2, ADO, ADPGK, AEBP2, AGAP1, AIF1L, ALG1, ALPK2, AMOTL2, ANKRD13C, ANLN, ANO10, ANXA11, AOPEP, AP5M1, APOBEC3G, APPL2, AQP11, ARFGAP2, ARHGAP17, ARHGAP8,
ARHGEF10L, ARHGEF40, ARL14EP, ARL8B, ARMC5, ASB3, ASCC2, ASF1B, ATAD3A, ATF7IP, ATF7IP2, ATMIN, ATOSB, ATP6AP2, ATXN7L3, B2RA73_HUMAN, BABAM2, BCL2L11, BCL2L13, BCLAF3, BEAN1, BMP1, BRCC3, BRD9, BTBD2,
C19orf12, C3orf18, CACFD1, CACHD1, CALCOCO2, CAMKV, CAPN14, CARMIL1, CCAR1, CCDC14, CCDC25, CCDC66, CCDC9B, CCSER2, CD302, CD46, CDK5RAP1, CDK5RAP2, CEMIP2, CENPQ, CEP57, CEP63, CEP70, CEP72, CEP76,
CEP85, CFAP410, CFAP54, CHAMP1, CHCHD4, CHFR, CHID1, CHRM3, CHST14, CHST4, CIP2A, CLDN2, CLDND1, CNDP2, CNNM2, CNNM4, CNRIP1, CNST, CNTNAP3B, CNTROB, COA7, COASY, COLGALT1, COPG1, COPS4,
COPS7B, COX18, CPE, CPEB1, CPSF7, CPXM1, CPZ, CSMD2, CTDSPL2, CTTNBP2NL, CTU1, CUL4B, DCAF13, DCLRE1B, DCP1B, DCPH1, DDX27, DDX31, DDX52, DEDD2, DEPDC1, DGLUCY, DHDDS, DHRSX, DHX30,
DHX32, DNAAF19, DNAJC10, DNAJC11, DOCK10, DONSON, DPH3, DPPA4, DRAM2, DTL, DTNA, DTX3, E7EVK2_HUMAN, ECT2, EGF, EGFL6, EHMT1, EIF4ENIF1, ELAC2, ELMO2, EMD, ENAH, ENPP2, EPC2, EPHX4,
EPM2A, ERBIN, ERCC6L, ERMARD, EXD2, EXOC7, FADS1, FAM174B, FAM222B, FAN1, FANCD2, FANCI, FANCL, FAR2, FASTKD2, FBLIM1, FBXO11, FERMT1, FGFBP3, FGFR1, FIZ1, FKBP10, FLRT3, FOCAD, FRMPD2,
FRRS1, FSCN1, FYTTD1, G2E3, GALNT14, GDPD5, GEMIN5, GIGYF2, GLMP, GLT1D1, GLT8D1, GNAI2, GOLM1, GPR161, GREB1L, GSPT2, GUF1, GZF1, H3BPM9_HUMAN, HAT1, HAUS2, HAUS6, HEATR5B, HESX1, HHAT,
HHIP, HHLA1, HIKESHI, HP1BP3, HS6ST2, HSD17B11, HSP90AA1, HSPA9, HYCC1, HYDIN, INTS10, INTS3, INTS8, IPPK, IQGAP2, ISYNA1, ITM2C, ITPRIP, IWS1, JAKMIP1, JKAMP, JPT2, KANSL1, KDM4D, KDM5B,
KIAA1586, KLHL12, KLHL20, KRI1, LARP1B, LAS1L, LDLRAD3, LEFTY1, LEFTY2, LEPROT, LIN28A, LIN28B, LMAN2L, LMBR1L, LMF1, LONP2, LPCAT1, LRRCC1, LRSAM1, LRTOMT, MAP3K12, MAP3K15, MAP3K2, MAP7D1, MAP7D2,
MAP7D3, MARVELD3, MASP1, MBOAT2, MCM9, MED24, METTL13, METTL2A, METTL5, MGA, MGME1, MIA2, MIB2, MIEF2, MIMS2, MMP2, MMS19, MPP4, MPPE1, MRM3, MRPS30, MRPS35, MRTFA, MSRB3, MSTO1,
MTG1, MTHFD2L, MTMR14, MUL1, MYADM, MYEF2, MYO1C, MYRIP, N4BP2, NAA60, NANOG, NASP, NCAPG, NDC1, NDRG3, NECAP1, NELFCD, NFASC, NIBAN1, NMRK2, NOC3L, NPL, NRXN3, NSD3, NT5DC2,
NTMT1, NUBP2, NUBPL, NUDT9, NUP54, NXN, OGFOD1, OLA1, OLFML3, ORAI2, OSBPL6, P3H1, P3H2, PACC1, PAK4, PAQR3, PAQR4, PARP14, PARP6, PBRM1, PBX3, PCID2, PCSK9, PCYOX1L, PDXDC1,
PELI1, PHF21A, PHF8, PIGG, PIGZ, PLA2G15, PLCE1, PLEKHA5, PLEKHG5, PLGRKT, PLPP7, PNPLA3, PNPO, PNPT1, POLR3B, POLR3E, POM121, POT1, POU2F1, PPP3CB, PREX2, PRKCI, PRKCZ, PRMT6, PRPF6,
PRR5, PRRT2, PRXL2B, PTCHD1, RADIL, RAN, RASGEF1B, RASL10B, RBBP8NL, RBM15, RBM26, RBM28, RCOR3, REC8, RFWD3, RGMA, RHOT1, RIC1, RIC8A, RIC8B, RITA1, RLIM, RMDN3, RNF121, RNF122,
RNF146, RNF149, RNF20, RNF207, RNF40, RNF43, RNFT2, RPAP1, RPF1, RPRD1A, RRP9, RTEL1, RTTN, SBNO1, SCAMP5, SCAP, SCLY, SCYL1, SCYL2, SDF4, SEC61A1, SENP2, SEPTIN11, SERBP1, SETX,
SFXN1, SH2B1, SHISA5, SHQ1, SIN3A, SIRT6, SKA2, SLC10A7, SLC25A25, SLC25A29, SLC25A36, SLC27A3, SLC29A4, SLC2A6, SLC30A5, SLC35B4, SLC35E1, SLC38A1, SLC38A2, SLC38A7, SLC39A6, SLC44A2, SLC7A3, SLCO1A2, SMC2,
SMC4, SMG9, SMIM12, SMIM15, SNAI1, SNAPC2, SNAPC3, SNIP1, SP140L, SPATA33, SPEN, SPPL2A, SPPL3, SPRTN, SRBD1, SSR1, SSU72, ST8SIA1, ST8SIA5, STK10, STON1, SULF1, SYNE1, SYT6, TANGO6,
TBC1D10B, TBC1D31, TBCCD1, TCF4, TCTN2, TCTN3, TENT5A, TEPSIN, TERF2IP, TFAP2A, TFCP2, THAP3, THEM6, THOC6, TICRR, TIGD1, TIMCC, TINF2, TLCD4, TMEM123, TMEM184B, TMEM184C, TMEM209, TMEM215, TMEM38B,
TMEM87A, TMEM87B, TMEM9, TMLHE, TMPRSS7, TMTC3, TMTC4, TMX1, TMX4, TNFRSF1A, TP53I13, TRAPPC8, TRAPPC9, TRIM11, TRIM68, TRMT10B, TRMT1L, TRMT2B, TRPC6, TSEN2, TSPAN12, TSPAN4, TSR1, TTLL5, TUBGCP4,
TUBGCP5, TWF1, TWSG1, TXNDC11, TXNDC15, TYW1, UBE2D2, UBR7, UIMC1, UNC5B, UNC79, UNC80, UQCC1, USP16, USP40, USP46, VASH2, VAX2, VIRMA, VPS13A, VPS35, VPS36, VPS8, VWCE, VWDE,
WARS1, WDR44, WDR48, WDR75, WFIKKN1, XPO5, YY1AP1, ZBED1, ZC4H2, ZCCHC17, ZCCHC4, ZDHHC12, ZDHHC13, ZDHHC15, ZDHHC7, ZDHHC9, ZFP64, ZFP82, ZKSCAN7, ZNF100, ZNF25, ZNF3, ZNF329, ZNF335, ZNF382,
ZNF407, ZNF497, ZNF549, ZNF554, ZNF559, ZNF560, ZNF574, ZNF578, ZNF582, ZNF587, ZNF587B, ZNF626, ZNF627, ZNF649, ZNF658, ZNF669, ZNF670, ZNF672, ZNF680, ZNF689, ZNF701, ZNF75A, ZNF778, ZNF784, ZNF791,
ZNF835, ZNF84, ZNF843, ZNF93, ZRANB3, ZSCAN10, ZSCAN18, ZWILCH, ZXDC, ZZEF1
